Organism: Homo sapiens
Source: Harmonizome dataset GO Biological Process Annotations 2023
Set type: biological process
Association: gene-biological process associations from curated gene annotations
Measurement: association by literature curation

Genes (71):
AKAP9, ALOX15, AMBRA1, ANKRD53, ARF6, ARL2, BAIAP2, BAIAP2L1, BAIAP2L2, BIN1, C15orf62, CARMIL1, CAV3, CCL11, CCL21, CCL24, CCL26, CCR7, CDC42EP1, CDC42EP2, CDC42EP3, CDC42EP4, CDC42EP5, CDK5R1, CDK5RAP2,
CLASP1, CLIP1, CRACD, CSF3, CTTN, DCTN1, DRG1, EVL, FCHSD1, FCHSD2, FER, FES, HCK, HSP90AA1, LMOD1, LMOD2, MAPRE1, MAPT, MET, NAV3, NCK1, NCK2, NCKAP1, NCKAP1L, NUMA1,
OCLN, PAK1, PFN1, PFN2, PINK1, PRKCE, PSRC1, PTK2B, PYCARD, RAC1, RPS3, SLAIN1, SLAIN2, SNX9, TENM1, TOGARAM1, TPPP, TPPP2, TPPP3, TTBK1, VASP

Set: positive regulation of protein polymerization
Any process that activates or increases the frequency, rate or extent of the process of creating protein polymers. (Gene Ontology, GO_0032273)
Link: http://amigo.geneontology.org/amigo/term/GO_0032273
